Relations of Homo sapiens ZCCHC14 in MSigDB transcription factor motif sets, through Pathway Commons

ZCCHC14 has its expression controlled by AHR; EGR2; EGR3; FOXO4; HNF1A; PAX2; SF1.